autosomal recessive spinocerebellar ataxia 13
Xenopus laevis, Alliance of Genome Resources disease annotations

An autosomal recessive cerebellar ataxia that is characterized by delayed psychomotor development beginning in infancy and that has material basis in homozygous mutation in the GRM1 gene on chromosome 6q24.

Identifier: DOID:0080062
Synonyms: SCAR13
Parent terms: is a autosomal recessive cerebellar ataxia
Evidence codes: IEA electronic annotation

Associated genes (2):
- grm1.L (glutamate receptor, metabotropic 1 L homeolog): implicated via orthology, IEA based on GRM1 (Hsa)
- grm1.S (glutamate receptor, metabotropic 1 S homeolog): implicated via orthology, IEA based on GRM1 (Hsa)
